GOBP_ANTIVIRAL_INNATE_IMMUNE_RESPONSE
Mus musculus, MSigDB 2026.2.Mm, GO biological process

antiviral innate immune response

Exact source: GO:0140374

Members (120):
Akap1 Apobec3 Atad3a Cgas Clpb Cr2 Cul1 Cxcl10 Dhx15 Dhx16 Dhx35 Dhx58 Dtx4 Duox1 Dus2 Eif2ak2 Gbp2 Gbp5 Hcfc2 Hdac6 Herc6 Ifih1 Ifit1 Ifit1bl1 Ifit2
Ifit3 Ifit3b Ifnb1 Irf3 Kat2a Marchf2 Mavs Mbl2 Mid2 Morc3 Myo1f Nck1 Nlrp1a Nlrp1b Nlrp4a Nlrp4b Nlrp4c Nlrp4e Nlrp4f Nlrp6 Nmb Nmbr Nt5c2 Oas1a Oas1c
Oas1d Oas1e Oas1f Oas1h Oas2 Oas3 Oasl1 Oasl2 Otud4 Pbld1 Pbld2 Pde12 Phb1 Phb2 Pml Prkra Rela Rigi Rnf135 Senp7 Serinc3 Serinc5 Smarca5 Sting1 Syk
Tbk1 Tmem120a Tnf Traf3 Traf3ip3 Traf6 Trim10 Trim11 Trim12c Trim13 Trim14 Trim15 Trim21 Trim25 Trim26 Trim27 Trim28 Trim30a Trim30c Trim30d Trim31 Trim32 Trim35 Trim5 Trim56
Trim59 Trim6 Trim62 Trim65 Trim7 Trim8 Trim80 Uap1 Ube2n Ube2w Ubl7 Ufl1 Usp18 Usp20 Usp38 Usp44 Usp7 Zbp1 Zdhhc1 Zdhhc11
